diphthine-ammonia ligase activity
Mus musculus, Gene Ontology annotations

Catalysis of the reaction: ATP + diphthine + NH4 = ADP + diphthamide + H+ + phosphate.

Identifier: GO:0017178
Parent terms: is a acid-ammonia (or amide) ligase activity
Aspect: molecular function
Evidence codes: IBA biological aspect of ancestor; IEA electronic annotation; ISO sequence orthology

Genes annotated directly (1):
- Dph6 (diphthamine biosynthesis 6): enables, IEA; IBA; ISO; ISO (part of protein histidyl modification to diphthamide) PMID:23169644
